Organism: Homo sapiens
Source: Harmonizome dataset CTD Gene-Chemical Interactions
Set type: chemical
Association: gene-chemical associations by manual literature curation
Measurement: association by literature curation

Genes (16):
- TP53 (tumor protein p53)
- MAPK3 (mitogen-activated protein kinase 3)
- CDKN1A (cyclin dependent kinase inhibitor 1A)
- MAPK1 (mitogen-activated protein kinase 1)
- MAPK9 (mitogen-activated protein kinase 9)
- MAPK8 (mitogen-activated protein kinase 8)
- CASP3 (caspase 3)
- CASP8 (caspase 8)
- CASP1 (caspase 1)
- CASP9 (caspase 9)
- PARP1 (poly(ADP-ribose) polymerase 1)
- BCL2 (BCL2 apoptosis regulator)
- MAPK14 (mitogen-activated protein kinase 14)
- DFFA (DNA fragmentation factor subunit alpha)
- BAX (BCL2 associated X, apoptosis regulator)
- BCL2L1 (BCL2 like 1)

Gene set: dracorhodin
Link: http://ctdbase.org/detail.go?type=chem&acc=C060327
